extracellular region (part 2 of 2)
Homo sapiens, Harmonizome dataset COMPARTMENTS Curated Protein Localization Evidence Scores

The space external to the outermost structure of a cell. For cells without external protective or external encapsulating structures this refers to space outside of the plasma membrane. This term covers the host cell environment outside an intracellular parasite. (Gene Ontology, GO_0005576)

Set type: cellular component
Association: protein-cellular component associations by integrating evidence from manual literature curation
Measurement: association by literature curation

Genes, continued:
SMR3A, ATP6V1E1, CYS1, ALDH3B1, PARD3, MRAS, RFC1, ACADSB, PFKP, PFKM, PFKL, SSR4, APOC1, DOCK10, ARPC5L, NIPBL, CKAP4, BCL2L2, ITSN2, NEGR1, TREH, CPA3, NPHS1, ARG1, TMED7,
TMED4, TMED9, HNRNPC, HNRNPD, SLC6A13, CD53, SRA1, GART, GARS1, ATAD2, SCN11A, FAM20A, FAM20C, EEA1, CHID1, AHCTF1, SH3BGRL, SERINC5, SERINC1, SERINC2, F2RL3, F2RL2, FBP2, LAIR1, SCRN2,
TMEM205, SLC6A14, ELAPOR1, HPD, OAZ3, KDM4D, RPL4, RPL5, RPL3, ITM2C, FJX1, RPL7, APAF1, BPIFB1, TLL1, TLL2, VPS29, RARS1, PTGES3, NODAL, DNAJC14, DNAJC13, DNAJC11, EDF1, KIAA0319L,
DUOX2, ECH1, RAB22A, DGCR6, HOGA1, SMIM24, OR11L1, RHOT2, NOX3, CNKSR2, TBC1D15, CACTIN, HSPA1L, PTGIS, HSPA13, NR2C2AP, ICAM3, CXCR4, CLRN3, VNN1, CEP250, MTHFD2, KNL1, AQP7, AQP5,
RACK1, COL21A1, DARS1, GLRX3, S100A10, S100A14, S100A16, TCTN3, SERPINB13, SERPINB12, UBL3, STK10, STK11, HCRT, KCNMA1, HEATR5B, SIT1, PLCG2, PSMD8, PSMD7, PSMD6, PSMD1, PSMD3, PSMD2, NACA3P,
SPATA31H1, CST2, CST1, CST4, PLA2R1, CSTA, CRNN, TOMM40, TM7SF3, MAN1A2, HDAC11, PIK3IP1, UBE2L3, SLC13A2, SLC13A3, BTN2A2, BTN2A1, PMM2, XPC, PHLDA3, LRPAP1, MUS81, MGRN1, DPT, SYPL1,
APP, HBE1, CLIC6, CLIC4, CLIC5, CLIC3, VIL1, OCRL, HILPDA, ARHGAP23, GALK1, AKR1B10, PKD2, PKD1, H3-3B, H3-3A, CUX2, RAP1B, RAP1A, TFG, RND3, LRRC4C, ATP6V0A4, GAL3ST4, SPG11,
MARCKS, TMEM109, FRZB, KRT5, MOGS, INSR, SPTBN5, SPTBN2, SPTBN1, CRABP2, ERFE, RREB1, DUSP23, DUSP26, APOM, CABP1, COL28A1, TTBK2, MAGEF1, NEK2, ECE1, AURKB, PITPNA, PITPNB, IL13RA2,
JMJD8, APPL1, APPL2, SVIP, ZNHIT6, ESAM, ERMN, ATP5PD, ATP5PO, CPD, CPZ, KRT17, KRT16, KRT15, KRT14, KRT12, KRT19, KRT18, PKLR, TM9SF2, NGFR, ACAA2, CMTM6, NDUFA13, SIPA1L3,
GNG5, GNG2, FUZ, LY75, CTNS, KPNA4, KPNA3, B4GALT3, B4GALT5, CSPG5, SCGB2A1, HMOX1, PSMA3, PDCD5, PDCD2, PRNP, TMEM59, MGST3, GMDS, LSR, MCF2, PIP4K2C, CZIB, CALML3, CALML5,
PDGFRB, PCIF1, ACSM1, TRIM23, F2R, KMO, UTP11, ATXN10, MYL12B, MYL12A, ABHD6, TWF2, MAPK14, FZD4, ASH1L, RPS18P12, PPCS, TBC1D21, SLC27A2, AK2, AK1, TBCA, SKP1, H3C2, H3C3,
H3C1, H3C7, H3C8, H3C4, H3C6, H3C12, H3C10, H3C11, SEC11A, ERP29, COCH, CDH2, UFM1, FBLL1, DDX5, SLC7A8, HLA-C, SLC7A5, HLA-E, RAB8B, RAB8A, FNDC11, SIL1, PLOD2, PLOD1,
ALDH6A1, DAND5, TYK2, PIK3C2A, TST, DLG3, FUT6, FUT3, FUT8, ATP5MF, PEX11B, PAFAH1B1, PAFAH1B3, PAFAH1B2, BLVRB, BLVRA, ETS1, GLRX, MMP3, MMP1, IRF2BPL, SHMT2, PPFIBP2, JUP, CTNND1,
SLC5A5, PIN4, ANXA8L1, NBR1, FGF18, FGF12, FGF16, IGSF11, CDC42SE2, FLG2, COL22A1, CLCA4, H3-4, ASL, ATP6V0C, COL5A2, COL5A1, DUT, ALDH2, UQCR10, PARP4, SULT1C2, EPN3, CD82, CD84,
GALNT16, KIRREL1, PPL, PRXL2B, LAT2, PTBP1, MYG1, RBKS, TICAM2, REEP2, REEP5, ARL6IP5, PDGFD, DLG1, FHIT, NDUFAF7, SZT2, SAR1A, HLA-DMA, PLEKHH3, IL10RB, MFNG, DNAJB4, CIB2, ATP6V0D2,
RRAS2, PTPN6, PSMA4, PSMA5, OSTF1, CCNY, NCKAP1, TMPRSS13, LRIG3, ACAN, PM20D1, AP4M1, SDHB, AHSA1, GSTO2, FRMPD1, GEMIN4, TGM1, TGM3, EIF3H, EIF3I, EIF3K, EIF3B, EIF3E, SDSL,
DNAJB9, DNAJB1, RNF149, SLC22A5, GREM2, GREM1, PADI1, PADI2, ATP6V1C2, ATP6V1C1, INPP5A, CBR3, ANXA9, MEST, MDS2, PFAS, RPL35A, VPS35, ESF1, USPL1, ANGPTL3, MMP10, MMP11, MMP12, MMP13,
SCLT1, BANF1, IL32, HYOU1, PLA2G1B, ADGRV1, UCHL1, UCHL3, RARRES2, RARRES1, LANCL1, APLP1, TRMT10A, POLG, CHRDL1, CHRDL2, LMCD1, ZNF649, CREB5, LPL, GLE1, GALNT2, NLRP4, CD101, C5orf46,
LOXL4, SLC25A25, SNX12, ICAM2, P3H2, CTDSPL, GPD1, NRG2, NRG4, PSAT1, SPINT2, KHK, ZFC3H1, PLS1, CLASP1, IGHE, PDE8A, AREG, TMEM52B, PRDX4, PRDX3, MMRN1, CD33, CD36, CD37,
KAT2A, ACADM, ADAMTS14, GALE, GALC, GALM, CSNK2B, CD22, CALHM5, FXYD2, FXYD3, RBP5, RHOC, RHOB, RHOA, OGFOD3, NCS1, GRM5, HSPE1, CTTN, EIF2S1, EIF2S3, EFR3A, GK, GPT,
MICA, DHRS4, DHRS2, TPO, ECHS1, ENG, PVALB, CYSRT1, SCIN, TMED10, PRSS23, LXN, RRM2B, WAS, IL23A, LCK, FGF5, FGF4, FGF3, XYLB, RPL31, TXNDC16, IQCB1, ALDH8A1, RHEB,
COL2A1, SSH2, ZNF763, ABCC1, BOLA2, NDUFB9, NDUFB4, NDUFB3, NDUFB1, PHB1, FNBP1L, EPHB1, RYR2, SH3GL3, SH3GL2, KPLCE, UGGT1, GAREM2, GPA33, LYPLA2, CYBRD1, SPAG9, CAB39L, POFUT4, TENM1,
DNHD1, BIVM, CFAP58, SLC22A6, EVPL, GEN1, ABCA3, SPON1, PRR27, IGLC7, IGLC2, TNFSF4, GMPPB, PALS2, MYLK, VPS50, CRYAA, PLXNA1, MAP2K1, MINK1, ACY3, SNF8, WIZ, CACYBP, PRPS2,
BRPF3, LUZP6, C6orf120, SDK1, THSD4, ATP1A1, XPA, DPYSL2, DPYSL3, TMC6, TMC8, ITGB1BP1, VCL, CLEC14A, DNAJA2, DNAJA1, UTRN, MYO1G, MYO1E, MYO1B, BCR, LGALS9, LGALS8, LGALS7, NMS,
TAX1BP3, BMP1, CHD2, CAPS, CYRIB, ADH7, ADH6, PMVK, DBNL, PHPT1, HSP90B1, CYSTM1, SLC37A2, CDK13, MMP24, MMP20, GINM1, HLA-DRB1, HLA-DRB5, COLQ, TBC1D4, KRT78, DDX23, PARD6B, MTNAP1,
SPEN, TIMM8B, GNAZ, GET3, NCCRP1, H2BC18, H2BC21, SLC44A1, C1S, HBM, HBD, MUC21, XPNPEP3, ABI3BP, NAPG, S100A4, S100A6, GNG10, RUVBL1, RUVBL2, DYNC2H1, NUDCD2, NUDT14, STX3, STX2,
STX4, STX7, RPS3A, GNPTG, KIF27, SMURF1, CCDC30, PDZK1, STC2, ZBTB38, IVL, NEB, PFDN2, TAF1B, ERLIN2, PLP2, CYTL1, DAB2IP, CRK, CR2, AOX1, ERP44, VPS26A, MTAP, FTCD,
RAB23, RAB25, CD74, NQO1, SHISA5, ALCAM, TPM4, TPM3, ETFA, ETFB, TPMT, YKT6, TOR1A, TOR1B, SLC3A1, EDDM3A, FSCN1, ZSCAN23, HPGD, RPL26L1, RPL39, RPL34, RPL30, PLPP3, SDF4,
SDF2, SNRNP25, TNFRSF8, SAMM50, GFPT1, INA, ECHDC1, RPL23A, BSG, PLSCR4, NCKAP1L, CNFN, EEF1E1, CA2, ROBO2, TRPV6, IARS1, POSTN, DCTD, SLCO4C1, ALDH16A1, NAA16, UBE2K, UBE2M, COXFA4,
SLC26A11, SPRR1B, KATNIP, SLC5A12, H2BC5, H2BC6, H2BC7, H2BC8, H2BC4, H2BC13, H2BC14, H2BC15, H2BC9, H2BC10, H2BC11, H2BC12, TNFAIP3, TNFAIP2, CSE1L, MARCKSL1, RFTN1, ARHGEF12, H3C13, H3C14, H3C15,
SLC39A4, SLC39A5, TMEM63A, ACTBL2, CAD, ARSD, ARSL, ARSF, UFC1, FBLN7, ALYREF, TGFB1, VAMP2, VAMP5, VAMP7, VAMP8, FAM184A, SLC23A1, HSPH1, SEC13, FBXO2, SNTB2, MID2, RALGAPA2, PLXNB2,
SLC20A2, PRTG, NAGK, CARTPT, MFAP3, HBS1L, GYPA, SNAP23, TNFSF13, TNFSF10, CCT8, CCT7, CCT5, STAG3, ASPA, CMBL, C1GALT1C1, CTNNB1, ATP1B3, SNX3, SNX2, SLC30A7, SCNN1G, EML5, CNN2,
EIF5A, SH3BGRL2, ESRRA, ZNF711, STAU1, SSPOP, CBLC, LILRB2, FKTN, DPYS, CD300A, C6orf58, NUDT9, NUDT1, NUDT3, NUDT5, COL16A1, RPLP2, RPLP1, RPLP0, CFAP20, SLC16A1, TTN, SLC15A2, SLC22A13,
DDR2, DDR1, DSG2, DSG3, FAM174C, ATP5MK, AIFM2, RAP2C, RAP2A, CCN2, HADHB, AP1M1, CCBE1, PSMC5, PSMC6, RIPOR1, PHB2, NME3, FREM3, TIAM2, AIF1L, TPST2, SQSTM1, IFT25, PDZD7,
PDZD2, CYP4A11, NRAS, DRC9, IL5RA, SIRPB1, STRIP1, LASP1, CRISP1, CRISP2, SCARB1, RRAS, UPB1, PKD1L3, SRP14, BOLA2B, GLYAT, ACVR1B, PDLIM2, ZDHHC1, CAPNS1, DYNC2I1, GPR155, PPFIA2, SLC25A3,
RTN4, HGS, RTN3, HGF, HUWE1, PKP1, TMT1A, EYS, MBLAC2, PLXDC2, RAB19, RAB18, RAB13, RAB14, RAB17, RAB1A, RAB1B, URM1, PON3, GFRA1, EHD2, SNX9, UGT1A9, UGT1A6, PDIA6,
PDIA3, RIDA, C1orf116, CRB3, ENOPH1, CROCC, ERV3-1, TXNDC8, CD209, PCYOX1, HAVCR2, PLIN2, ARPC1A, EGFL7, EGFL6, THAP11, TRIM36, PPIL1, KALRN, MOV10, MOCS2, CD276, CD19, DDB1, GNL3,
IMPA1, METRNL, SLC46A3, AGMAT, ALOX12, LMAN1, RPS15A, RAB9A, IFITM3, HPCAL1, PI16, A4GALT, CTRL, SLC26A9, CLTRN, COLEC12, COLEC11, IMPDH2, ADAMTS5, ADAMTS4, ADAMTS2, RP1L1, CDH6, RACGAP1, NPAP1,
TSLIG1, SLC5A1, SLC5A2, SLC5A9, CUL4B, FMNL1, SEPTIN7, SEPTIN2, YARS1, FGF20, FGF21, YES1, RENBP, KDELR2, ST14, ST13, PLEC, PLEK, MYO7B, CSRP1, ATP6V1D, ATP6V1F, ATP6V1H, RAP1GDS1, MVK,
ALK, SUCLA2, P3H1, KIRREL3, IAH1, CYB5R3, CYB5R1, TGFBR3, INHBC, CFAP70, OSBPL1A, CRTC2, NCALD, MAL2, AGTR2, CD7, PCOLCE2, COL20A1, RYR1, GOLGA7, ENPP4, ENPP2, ENPP3, ENPP1, TRAP1,
SLC6A19, IL4I1, UPK3B, H1-8, SERPINH1, RNF11, CAMK4, HIBCH, TMPRSS11B, COX4I1, MCF2L, UQCRC2, GGCT, GJA1, TARS1, TUFM, PSMA6, CPPED1, HABP4, NDRG1, NDRG2, NDRG3, SRSF7, SRSF1, SRSF2,
CISD1, SRC, PLAUR, NTRK1, PUDP, MBL2, EIF2A, KLHL34, DNAJC5, DNAJC7, DNAJC3, MECP2, CDK5RAP2, BAX, PMPCA, SRP9P1, NUCLEOLIN, ACR, MEP1A, ATP5MG, NCSTN, HAAO, TAOK1, SLC22A12, SLC22A11,
ARHGDIB, ANOS1, CES3, MDP1, ERBB4, SELENOS, SSC4D, AHNAK, FRMD7, BLMH, KLK1, CD300E, BPIFA2, PTPRR, SNRPN, SNRPB, SNRPE, ZDHHC15, PRKAG1, PRKAG3, PRKAG2, NCAN, ZNF177, PTER, HINT1,
HINT3, COL10A1, RS1, PCDHGA10, CTBS, LIPA, CD300LG, COX7A2, ATP6AP1, ACOT7, ACOT2, RBBP9, RAB43, GABRB2, SCRG1, PXDNL, MLLT3, OAS3, CDC7, GNAI2, GNAI3, GNAI1, GDA, RPS13, RPS11,
RPS10, RPS17, RPS16, RPS14, RPS19, RPS18, PTPRF, PTPRC, PTPRA, PTPRO, IFT20, DMP1, EIF4A1, TLE2, PWWP3B, LTBP3, MBD5, CLDN2, CLDN3, CLDN5, LGALS7B, IRF6, SNX29, ZBTB18, DDX19B,
NRF1, BID, ACMSD, RAB15, CRLF1, NXPE4, KIT, HPRT1, ISOC1, CHRD, WASL, ERBIN, AP2M1, DSG1, AKR1D1, BICD1, BBS1, AGA, ZSWIM5, COL1A1, CTH, ARF4, RAB11FIP3, RAB11FIP4, CD48,
CD47, CD46, KCNG2, SUB1, NUBP1, SCN10A, SMARCA4, FCGR2A, OLA1, COL6A6, CUL3, ANXA13, CD79B, GFUS, APMAP, SLF2, PTP4A1, PTP4A2, PA2G4, DSCAML1, FAM234A, SIN3A, TOR3A, ACP5, NPNT,
HLA-DRA, MIR1244-1, MTMR4, TACSTD2, STXBP1, STXBP3, STXBP4, CDK1, HAPLN3, PRKCI, PRKCH, PRKCA, PRKCB, PRKCD, PRKCZ, RPL14, RPL15, RPL11, PDZK1IP1, FAM162A, FAM171A1, SAT2, AKR1E2, NSF, GPR180,
GSTCD, PI4K2A, NHLRC3, PLEKHA7, UBXN6, PLEKHA1, ECI1, DRAXIN, SSBP1, POGLUT1, IAPP, MYH13, MYH14, DMXL2, CEMIP2, TSPO, SLAMF6, SLAMF1, SLC9A1, PLCB1, ESR2, TMEM38A, FAP, FAU, OAF,
CFTR, SEMA3A, SEMA3B, SEMA3E, SEMA3G, SEMA3F, ZNF253, DERA, C1QTNF9, C1QTNF3, C1QTNF1, C1QTNF5, HEBP1, HEBP2, LECT2, OPCML, BPHL, LSP1, MARS1, SPARCL1, CNOT1, MYO6, GNPDA1, RASAL3, SLC12A2,
SLC12A9, TUBB2A, ATP5PB, PSME1, FURIN, NAIP, CLSTN1, CLSTN3, S100P, S100B, CASP14, ATP2B1, AASDHPPT, DMKN, GSTK1, CNTFR, SERBP1, CYB5A, PCK2, PCK1, ZMPSTE24, THOC1, ELOA, ELOB, RBM44,
PPM1L, CHEK1, KPRP, CS, SEPTIN11, CD320, PPP1CB, PPP1CA, SRP9, SRPRA, PPP2CA, PPP2CB, ARPC5, PGRMC1, PCDH11X, PTRHD1, TRIP10, NTPCR, PACSIN2, PM20D2, MFRP, THSD7A, PRKRIP1, DAD1, GDF2,
GDF5, RFXANK, ABCB11, MINDY1, PCSK1N, PCDHGC3, POP1, DLK1, DLK2, SMC3, SMC2, GRIPAP1, ARL8B, ARL8A, GYG1, CDC42BPA, CDC42BPB, COASY, IQGAP2, TUBA4A, FIBP, CARMIL1, BMPR2, KIFAP3, ATP6V1G1,
LAMTOR1, LAMTOR2, LAMTOR3, MVB12B, NDP, AIMP1, DDX3X, GPX1, SLC22A8, ALOX5, PILRA, HSPA12A, SNUPN, FRMD4B, GPM6A, FH, DYNLRB2, ATP4A, TEX264, PKHD1, VSIG4, CSK, CD70, SH3BP4, UGT2B7,
BST2, IMPG1, TNIK, HIKESHI, SCAMP2, SCAMP3, TSPAN3, ZNF445, ZNF446, THBS2, THBS3, DSTN, GOLM1, SCP2, RAB34, ARMC9, ARMC3, HSPA2, HSPA5, HSPA9, HNRNPDL, SFT2D2, TMEM192, SHROOM2, MIOX,
UXS1, RPS4X, DLST, PAXX, VASP, LYPLAL1, SLC25A1, SLC25A5, TPRG1L, RPS7, RPS5, RPS3, RPS2, VDAC3, VDAC2, RPS9, RPS8, RPSA, RPL28, RPL24, RPL27, RPL26, RPL23, RPL22, ACYP1,
ACSL4, NEBL, DECR1, TFF3, ABCC11, COMMD1, COMMD7, ANO1, C1QTNF9B, RGMA, F11R, GPRASP3, GRID1, SLC1A4, SLC1A5, SLC1A1, SLC2A3, SLC2A1, JADE2, JADE1, KRT81, KRT83, KRT85, KRT86, STX12,
DPP6, IK, NDUFB10, MNMIP1, STMN1, CEP164, BCAM, DUSP3, RBL2, BMP10, TMEM106B, TMEM106A, SEMA4C, SUMO3, MGAT4A, RSU1, ADGRG2, MYH3, CADM4, CADM1, UBN2, PNLIPRP1, COL24A1, SCEL, APLP2,
GK2, DIP2B, AHCYL1, STUB1, CAPN2, PRRC2A, HBG2, CLDN11, PHIP, POLG2, FKBP4, FKBP5, FKBP2, NFASC, GPX2, GPX4, BEND7, NTM, TUBGCP6, SPTAN1, EIF4E, EFNB1, PI4KA, OXSR1, SND1,
RPL10A, MYO5B, GBP6, PTH1R, DDC, PDE4C, SUCLG1, HAO2, GIPC1, GIPC2, ELFN2, HBG1, SELE, SELP, CHST9, ART5, ADPGK, STRC, SBSPON, ZPBP, MARCO, SFTA2, CCDC70, CSHL1, CLEC18A,
CLEC18B, KCP, GABBR1, IL24, PLA2G2C, KCNJ5-AS1, ARB2A, SCGB1C1, INSL6, CLUL1, IGIP, GLDN, DHRS11, DHRS13, DEFB135, DEFB136, DEFB130A, DEFB132, DEFB133, IGSF10, NYX, KIR3DX1, CALU, PXYLP1, PSG8,
PSG9, PSG7, PSG5, PSG2, PSG3, PSG1, FBN3, SCN1B, PLAC1, BLTP2, PLAC9, PRSS37, PRSS38, NTN3, NTN4, NTN5, NRP2, EPOR, CCL4L2, FCRLA, SOFU1, SCUBE2, SCUBE3, GLB1L2, IGSF1,
BSPH1, VSTM1, LRP8, MSR1, SAMD1, EXOC3-AS1, SIRPD, KLK9, EPGN, PCDHA10, PCDHA13, KLK15, EMILIN3, CER1, DHH, VWA8, VWA7, CLEC18C, IL40, CR1L, C15orf61, VWA3A, SERPINA2, MUC17, MUC15,
MUCL1, C22orf46P, FIBIN, STRCP1, CLEC4M, LPAL2, CREG2, CPA6, CPA4, CPA5, SPATA6, SPINK9, SPINK8, GLT1D1, TAC4, OLFML1, WFDC9, WFDC8, WFDC3, WFDC5, WFDC6, OLFML3, BPIFB3, BPIFB6, BPIFB4,
RNASE11, RNASE10, RNASE13, RNASE12, ENOX1, C2orf66, LCN8, RTBDN, ADAMDEC1, QSOX2, HHLA1, TSLP, HEG1, RESP18, FREY1, LYG1, LYG2, HSD17B13, HSD17B11, DHRS4L2, CST9, CST7, RSPRY1, PKD1L1-AS1, PAMR1,
CNTF, CNPY4, CSF2RA, C14orf93, VWDE, LDLR, FNDC1, LINC02873, ITGBL1, NPIPB15, APOO, DEFB108C, CCDC3, EPYC, WFIKKN2, WFIKKN1, LINC02210, CPO, HHIP, ABHD17A, ABHD17B, CMTM8, CMTM2, CMTM3, CMTM1,
CMTM4, CMTM5, LAD1, PRSS29P, ZNF22-AS1, GPR15LG, HDLBP, PRNT, PRSS54, PRSS53, PRSS58, BPIFA3, DHRS7C, DEFB116, DEFB114, DEFB115, DEFB112, DEFB113, DEFB110, DEFB119, PDGFRL, AGR2, AGR3, IHH, CSF3R,
ITLN2, TULP2, TULP3, TULP1, ADAMTS8, PSORS1C2, HHIPL1, HHIPL2, DEFB134, DEFB131A, IGHV4OR15-8, C18orf54, FSTL4, FSTL5, PATE1, PATE3, CLPSL1, CLPSL2, CLCA1, WFDC10B, WFDC10A, APOL4, XYLT1, VWC2, CHAD,
ADM5, CD8B, SPACA5B, TAFA4, TAFA3, TAFA1, PRAP1, LY6G5C, LY6G5B, THEM6, SMIM43, LYZL4, LYZL1, LYZL2, OTOGL, PSG11, IFNE, METTL24, NELL1, ENHO, BPIFC, SMIM29, MST1L, ALKAL1, ALKAL2,
ANGPTL7, ANGPTL5, IL31, CD300LD-AS1, CDCP2, DEFB129, DEFB128, DEFB127, DEFB125, DEFB123, ABHD18, ODAPH, GLB1L, SPINT4, LYPD6, R3HDML, ADAMTS12, ADAMTS17, ADAMTS16, ADAMTS19, ADAMTS18, WFDC11, WFDC13, WFDC12, SOST,
TOR2A, PRSS22, BTBD17, RNASE9, RNASE8, ACRBP, OTOL1, OLFML2B, OLFML2A, EMCN, TSPEAR, ARSK, BOLA1, BOLA3, EPHB6, CELF2-AS1, DSCAM, SPRING1, VLDLR, ITIH5, ITIH6, TNFSF9, SPACA5, SPACA7, PODNL1,
ABHD17AP1, LUZP2, OVCH2, OVCH1, ASGR1, NPTX2, BMP6, MMP27, MMP21, TREML4, MUC20, SPINK14, SPINK13, ICOS, NOTCH2NLA, SERPINA13P, LGI2, LGI3, PRSS36, APOBR, IGHV1OR15-5, ADAMTS20, CA11, ZPBP2, LCN15,
LCN10, LCN12, UQCC6, TUB, EDDM3B, HAPLN4, SSBP3-AS1, IRX2-DT, DEFB124, DEFB121, MIA2, NOTUM, TPSD1, ADAMTSL3, ADAMTSL1, ARSI, BRINP3, BRINP2, LYZL6, ARSJ, ACP7, SPINT3, TNFSF18, RSPO3, RSPO2,
FNDC7, EFNA4, FOLR2, EPHX3, BMP8A, BMP8B, LRCH3, CSTL1, IL17RE, FAM3A, ELSPBP1, CES5A, GPIHBP1, FAM131A, FREM1, GFOD2, GFOD1, VSTM2A, PDZD11, CLEC19A, AMTN, LEPR, HYAL3, IGLON5, CNTNAP3,
CDNF, SCGB2B2, ADAMTS15, PRSS47P, PRSS42P, PRSS48, CD163L1, CD164, DNASE1L2, NICOL1, ISM1, NXPH3, NXPH2, NXPH1, NXPH4, SPINK7, SPINK6, SPINK4, EGFL8, PTX4, RSPO4, FAM24A, FAM24B, IGFL3, IGFL2,
ADCK1, CST9L, LIPN, TMEM25, SCGN, COLEC10, VWA5B1, FAM180A, ADAMTS7, ADAMTS6, NETO1, C1orf56, C1orf54, TREM1, TREM2, MEGF6, CHADL, NELL2, LILRA3, INHBE, SDHAF4, ENPP5, TMPRSS11E, IGFBPL1, SMOC2,
SMOC1, SCARA3, CES1, RAET1G, PRB1, KRTDAP, GASK1A, ISM2, PTEN, REG3G, C17orf67, IZUMO4, IL36G, LIPK, LIPM, PCDHA1, PCDHA8, OAS1, REG4, PRB2, SVEP1, WDR33, DIPK2B, CMTM7, CRLF2,
NXPE3, CLEC3A, HMCN2, PSAPL1, CBLN1, UQCC3, HAPLN2, CFC1B, CGREF1, COL23A1, GDF11, PLGLA, C1QL2, C1QL4, SEMA3D, C1QTNF8, C1QTNF2, C1QTNF6, C1QTNF7, C1QTNF4, IFNL2, IFNL3, CCDC126, GKN1, C2orf69,
GLIPR1L1, OBP2B, OBP2A, C2CD2, PGLYRP3, PGLYRP4, LINC02691, ST3GAL2, IL1R2, IL1R1, ABHD15, NGRN, OOSP1, OOSP2, VWCE, FGFBP2, GDF9, GDF3, GDF7, GDF6, NPIPB7, LTB, CNTN4, HSD11B1L, SPMIP8,
CYB5D2, LY6K, CFC1, SPATA20, TNFSF8, C1ORF134, IGSF21, S1PR3, STX1A, CCDC134, OTOR, SEMA4D, HTRA4, HTRA3, ZG16, BAGE2, PNLIPRP3, GPX7, GPX6, UCMA, OTOA, OTOG, OTOS, CES4A, ITGA6,
ARTN, GCNT1, PCNT, SERPINB7, GLIPR1, GPC2, GPC5, GPC6, SOSTDC1, CPXM1, PRSS33, ECRG4, PATE4, THBD, C6orf15, DSC3, KAZALD1, METRN, MAMDC2, TCTN1, SERPINB11, SERPINB10, RNLS, TSKU, ADNP,
RUNX1T1, PTPRZ1, NAV2, TFIP11, FGF13, FGF11, FGF14, APOL6, APOL5, APOL3, APOL2, NENF, CASK, CRELD2, VWC2L, CD109, CCDC80, C3P1, RAMP1, MANF, MTCL1, CEP55, HJV, LGI4, LRSAM1,
KIF23, UMODL1, ADAMTSL2, ADAMTSL4, RSPO1, OLFM3, OLFM1, HMSD, PPP1R1A, PON2, ADA, SEZ6, IGFL4, SERPINA11, ADAMTS1, CARD17P, EGFLAM, RELL2, CD2, TMPRSS11A, TMPRSS11F, PAPLN, MTCL3, TMEM229A, VIT,
PRRG4, PRRG1, PRRG2, PRRG3, CBLN4, CBLN2, CBLN3, DNASE2B, RUNX1, APOLD1, CPAMD8, PRG4, OSTN, TFF1, SLC1A3, SLC2A4
